Organism: Homo sapiens
Source: ChEA3 tissue library, heart
Content: genes co-expressed with the factor in samples of this tissue

Co-expressed genes (300):
AL353898.1, CH17-60O17.11, IGHVII-44-2D, AL132640.1, AC005086.2, RPS6P20, AL645728.1, NECTIN4-AS1, AC004824.1, AC004824.2, AC007347.1, AC073657.1, AL691477.1, FTLP6, AC131263.1, AL354828.2, GPR82, RP11-44D5.1, IGHVII-20-3, AC069542.1, IZUMO2, AC090154.1, CTB-159G17.3, RP11-624J6.2, AC004953.1,
TMEM105, GTF2IP11, AC008759.1, RP13-198D9.4, IGHVII-23-1, BNIP3P28, AC093826.1, CA5A, AC009060.1, AC010287.1, AC016712.1, RP11-346I3.2, RPL18AP3, YWHAQP5, IL12RB1, CTB-134H23.3, SFI1, SLC52A1, AC074019.2, RP11-809N15.3, IDO2, CDH18, ELOCP33, AC017081.1, AC017081.3,
AC111200.2, RP11-2I17.1, RP5-1198O20.5, AL023875.1, RPL29P25, HERC2P5, AC107081.1, MRPS17P1, HERC2P8, DYDC1, KRTAP9-6, AL365202.1, AC092933.4, UNGP1, TBC1D8B, RBM22P2, IGHVII-30-43, AC073072.1, CSF2RA, RP4-701O16.5, OR7D2, TMEM145, RP11-333E13.4, C15orf40, BNIP3P37,
CTD-2651B20.5, CD22, ATP1A4, OLA1P2, AL049794.1, AC005086.1, CFAP54, BCL2L14, SPIB, IGHVII-28-2, ST18, BRDT, AC073333.1, ZNF396, MOGAT3, CTC-539A10.7, SAG, FCRL2, PBOV1, CFAP97D1, AP006285.1, AP006285.2, MAPK9, RHBG, PSMD10P2,
SPATA31G1, PCDHGA6, MGC2752, RP11-648O15.1, AC008914.1, AC073065.3, PCDHGA9, PNLIPP1, RP11-531F16.3, NSG1, PCDHGA8, RP11-58E21.1, CCL5, MEFV, IGHVII-44-3, RPL21P122, CD6, INGX, AF111168.1, MAP4K1, VENTXP4, NPFFR1, CTD-2547L16.3, INTS10, CLNK,
PCDHGA5, PCDHGB8P, CCDC57, CCL22, RP11-77H9.1, RP11-124D2.7, GLIPR1L2, ZNF485, TMEM212, AC012454.4, ANKRD62, SIDT1, RP11-266I3.1, NOTO, PGPEP1, FCAR, TOR3A, CTD-2540L5.9, HMGB1P39, GYG2P1, CXCR6, TMEM213, MTRNR2L10, MFSD1P1, GUSBP3,
RPL7P41, GINS3, GUSBP5, PCDHGB9P, HAP1, CSTL1, TSPYL6, PCDHGB2, EML2, DDX3P1, KIAA0586, ZNF716, RP11-44F14.1, FUT2, RP5-859M6.1, AC073551.1, RP11-730A19.5, SLC19A4P, VSIG1, ASB3, AC002366.3, XKR9, DNAAF6, PCDHGB3, CTRC,
DMBT1L1, FFAR1, PCDHGB1, LDHBP1, IL23R, ADGRD2, RP11-1348G14.1, SYCP1, HSCB, CTB-159G17.4, FBXL18, AC018463.4, DACT3, MTCO1P25, RP11-169L17.3, RP11-536C10.3, HDAC4, FAM221A, SNX18P25, SNX18P1Y, TMEM14EP, ZBTB16, DOCK8-AS1, LYPD5, TRIM72,
CIBAR1P2, CDHR4, CH17-472G23.4, RP11-339B9.1, RP11-1113L8.6, SLC25A21, RLIMP1, AC013474.4, AP005901.1, HIVEP2, LRRC57, TBC1D30, KCNG4, RP11-829H16.5, KIR3DX1, GS1-115G20.2, AL136097.1, SULT2A1, C1orf141, PYHIN1, HINFP, SYTL1, SLC5A5, RP11-382D8.5, RP11-1070B7.3,
ARL17B, ZNF26, SNX18P10, KCTD9P1, IARS2P1, RPS20P22, NDUFB10P2, DIRAS2, AP001052.1, MKRN5P, RP11-231P20.6, RP11-618N24.1, CYP4F8, RP11-229P13.2, RP11-777B9.5, PRR23C, ZNF674, SNRPGP4, RPL12P20, MPIG6B, TBC1D27P, ZNF750, SNX18P12, RP11-16E23.4, PDE6A,
ZNF554, CCNL2P1, ITGAD, ACP7, RP11-208P4.1, MTRNR2L1, CYP2B7P, RP11-887P2.3, RP11-454F8.2, METTL2B, PRSS40A, ZPR1, LRMDA, C1orf167, SLC36A3, RALGAPA2, ATP8A2P2, AL354822.1, RP11-294O2.1, CREG2, MPV17L, SDAD1P4, MESTP1, SDHAP2, E2F3P2,
IZUMO1, CEP112, FGD5P1, DNAJC5B, MTRNR2L13, PCDHGA7, STAG3L5P, RP11-709A23.2, FLJ42102, BMP2KL, SMG1P3, CTC-543D15.1, PARP15, MSANTD1, IRGM, AGMAT, RP11-358D17.1, AC105339.1, AL360294.1, HYAL4, MTND4P30, CFHR1, RP11-347J14.4, AC012066.1, MLANA

Transcription factor: TERB1 (telomere repeat binding bouquet formation protein 1)
